GO term: AMP kinase activity
Species: Xenopus tropicalis
Database: Gene Ontology annotations
Description: Catalysis of the reaction: ATP + AMP = 2 ADP.
Identifier: GO:0004017
Synonyms: adenylate kinase activity
Parent terms: is a nucleoside monophosphate kinase activity
Aspect: molecular function
Evidence codes: IBA biological aspect of ancestor; IEA electronic annotation; ISS sequence or structural similarity

Genes annotated directly (4):
- ak4 (adenylate kinase 4): enables, IEA
- ak5 (adenylate kinase 5): enables, IEA
- ak8 (adenylate kinase 8): enables, IEA; ISS; IBA
- cmpk1 (cytidine monophosphate (UMP-CMP) kinase 1, cytosolic): enables, IEA

Genes annotated directly: enables, IEA; IBA (5):
- ak1 (adenylate kinase 1)
- ak2 (adenylate kinase 2)
- ak3 (adenylate kinase 3)
- ak6 (adenylate kinase 6)
- ak7 (adenylate kinase 7)
